# 4-hydroxyphenylpyruvate dioxygenase activity

Organism: Mus musculus
Source: Gene Ontology annotations
Aspect: molecular function
Evidence codes: IBA biological aspect of ancestor; IEA electronic annotation; ISO sequence orthology; ISS sequence or structural similarity

Catalysis of the reaction: 4-hydroxyphenylpyruvate + O2 = homogentisate + CO2.

Genes annotated directly (2):
- Hpd (4-hydroxyphenylpyruvic acid dioxygenase): enables, IEA; ISO; ISS; IBA; 1 more
- Hpdl (4-hydroxyphenylpyruvate dioxygenase-like): enables, IEA

Identifier: GO:0003868
Parent terms: is a oxidoreductase activity, acting on single donors with incorporation of molecular oxygen, incorporation of two atoms of oxygen
